# regulation of B cell differentiation

Organism: Homo sapiens
Source: miEAA, miRPathDB GO Biological process mature

microRNAs (1):
hsa-miR-127-3p
